# ectoderm development

Organism: Homo sapiens
Source: Harmonizome dataset GO Biological Process Annotations 2015
Set type: biological process

The process whose specific outcome is the progression of the ectoderm over time, from its formation to the mature structure. In animal embryos, the ectoderm is the outer germ layer of the embryo, formed during gastrulation. (Gene Ontology, GO_0007398)

Genes (15):
EDA, KRT6B, AMER2, SMURF1, ZBTB7B, EPB41L5, GRHL3, VAX2, CTNNB1, SHH, ZBTB17, ELF5, NF2, BMPR1A, STX2

Link: http://amigo.geneontology.org/amigo/term/GO:0007398
